Organism: Homo sapiens
Source: miEAA, NPInter mature

microRNAs (7):
hsa-miR-106a-3p hsa-miR-146a-3p hsa-miR-146b-5p hsa-miR-217-5p hsa-miR-370-3p hsa-miR-6893-3p hsa-miR-7153-5p

microRNA set: MIR600HG
